Organism: Homo sapiens
Source: Harmonizome dataset COMPARTMENTS Text-mining Protein Localization Evidence Scores
Set type: cellular component
Association: protein-cellular component associations from automated text-mining of biomedical literature
Measurement: association by text-mining

Genes (122):
SETD1A EZH2 SUZ12 WDR82 WDR5 ASH2L H3-7 H3-3B H3-3A KMT2B SETD1B DPY30 RBBP5 AEBP2 PHF19 CXXC1 JARID2 MEN1 EED EZH1 NCOA6 HOXA9 MTF2 HOXD9 SETD7
KDM6A ASXL1 PRC1 HNMT ATAD2 PHF1 PJA1 PAX7 H2BC18 H2BC26 H2BC9 H2BC5 KDM6B H2BC7 H2BC4 H2BC1 HCFC1 ME3 SOX21 MLLT3 HOXC6 MIR214 CDC73 BRWD1 MYF5
CARM1 CDKN2C KMT2E HOXB9 MYF6 SLBP U2AF1 HOXC8 TRIM10 UBN1 TRIM26 FZD5 TRIM15 PSIP1 KMT2A SPO11 SOX2 RASGRF1 DNMT3B HOXB4 HOXB1 CCND3 E2F6 TBX3 TET2
STAG3 PIAS2 NAB2 DNMT3L CTR9 LEO1 BMI1 E2F3 TCEA1 EHMT1 RTF1 MLLT1 MEIS1 ETV6 MYOG ING1 PRMT2 FLI1 DDB1 MYOD1 PBX1 VIL1 CTBP1 SIN3A SUV39H1
PKN1 PCLAF STC1 NUMA1 DNASE1 DNMT1 SMARCA4 PRKN SRSF1 CHD1 IGHV3-30 GATA6 NXF1 TAF8 MYC ZP2 MPL ESR1 STMN1 CYP26A1 DNMT3A STAT5B

Gene set: histone methyltransferase complex
A multimeric complex that is able to catalyze the addition of methyl groups to histone proteins. (Gene Ontology, GO_0035097)
